Relations of Homo sapiens BCAS4 in curated interaction databases, through Pathway Commons

BCAS4 interacts with APEX1 (BioGRID) [PMID 28986522]; ATG4A (IntAct/BioGRID) [PMID 26186194, 28514442, 33961781]; ATM (BioGRID) [PMID 25640309]; BAG4 (BioGRID) [PMID 25640309]; BAG5 (BioGRID) [PMID 34240781]; BLOC1S1 (IntAct/BioGRID) [PMID 26186194, 28514442, 33961781]; BLOC1S2 (IntAct/BioGRID) [PMID 26186194, 28514442, 33961781]; BLOC1S3 (IntAct/BioGRID) [PMID 26186194, 28514442, 33961781]; BLOC1S5 (IntAct/BioGRID) [PMID 26186194, 28514442, 33961781]; BLOC1S6 (IntAct/BioGRID) [PMID 26186194, 28514442, 33961781]; BORCS5 (IntAct/BioGRID) [PMID 26186194, 28514442, 33961781]; BORCS7 (BioGRID) [PMID 33961781]; C22orf15 (BioGRID) [PMID 33961781]; CAPZB (BioGRID) [PMID 35271311]; CCND1 (BioGRID) [PMID 25640309]; CCNF (BioGRID) [PMID 36114006]; CD14 (BioGRID) [PMID 26496610]; CDC23 (BioGRID) [PMID 25416956]; CELA2B (BioGRID) [PMID 33961781]; CEP128 (BioGRID) [PMID 26638075]; CTBP1 (BioGRID) [PMID 25416956]; CTBP2 (BioGRID) [PMID 25416956]; CUL4A (BioGRID) [PMID 34240781]; DDB1 (BioGRID) [PMID 34240781]; DNAJA2 (BioGRID) [PMID 33961781].
BCAS4 interacts with DOCK5 (BioGRID) [PMID 28514442, 33961781]; DPY30 (IntAct/BioGRID) [PMID 32296183]; DSP (BioGRID) [PMID 34240781]; DTNBP1 (IntAct/BioGRID) [PMID 26186194, 28514442, 33961781]; ENKD1 (IntAct/BioGRID) [PMID 32296183]; ESR1 (BioGRID) [PMID 17505058]; FBF1 (BioGRID) [PMID 26638075]; FBXW7 (BioGRID) [PMID 25640309]; FGFR4 (BioGRID) [PMID 35384245]; H3C1 (BioGRID) [PMID 17505058]; H3C10 (BioGRID) [PMID 17505058]; H3C11 (BioGRID) [PMID 17505058]; H3C12 (BioGRID) [PMID 17505058]; H3C2 (BioGRID) [PMID 17505058]; H3C3 (BioGRID) [PMID 17505058]; H3C4 (BioGRID) [PMID 17505058]; H3C6 (BioGRID) [PMID 17505058]; H3C7 (BioGRID) [PMID 17505058]; H3C8 (BioGRID) [PMID 17505058]; HDAC1 (BioGRID) [PMID 26496610]; HNRNPL (BioGRID) [PMID 28611215]; HSPA4 (BioGRID) [PMID 34240781]; IFITM1 (BioGRID) [PMID 34709727]; IL17RA (BioGRID) [PMID 28514442]; IRF3 (BioGRID) [PMID 25609649].
BCAS4 interacts with KAT2B (BioGRID) [PMID 17505058]; KHSRP (BioGRID) [PMID 34240781]; KIF11 (BioGRID) [PMID 34240781]; KRAS (BioGRID) [PMID 25640309]; MAGEE1 (BioGRID) [PMID 28514442, 33961781]; MMP26 (BioGRID) [PMID 33961781]; MTDH (BioGRID) [PMID 22199357]; NPHP1 (BioGRID) [PMID 26638075]; NUDT15 (BioGRID) [PMID 33961781]; OFD1 (BioGRID) [PMID 26638075]; PALB2 (BioGRID) [PMID 25640309]; PELP1 (BioGRID) [PMID 17505058]; PHAF1 (BioGRID) [PMID 25416956, 26186194, 28514442, 33499712, 33961781]; PHB1 (BioGRID) [PMID 25640309]; PKD2 (IntAct/BioGRID) [PMID 26186194, 28514442, 33961781]; PLEKHF2 (BioGRID) [PMID 32296183]; PLEKHG7 (BioGRID) [PMID 33961781]; POLR3H (BioGRID) [PMID 33961781]; PPM1M (BioGRID) [PMID 33961781]; PRKN (BioGRID) [PMID 35256949]; PTPN1 (BioGRID) [PMID 25640309]; RAB2B (BioGRID) [PMID 28514442]; RBX1 (BioGRID) [PMID 34240781]; SCLT1 (BioGRID) [PMID 26638075]; SMAD4 (BioGRID) [PMID 25640309].
BCAS4 interacts with SNAPIN (IntAct/BioGRID) [PMID 26186194, 28514442, 33961781]; SRCIN1 (IntAct/BioGRID) [PMID 26186194, 28514442, 33961781]; STAU1 (BioGRID) [PMID 36232890]; STK11 (BioGRID) [PMID 25640309]; TGFB1 (BioGRID) [PMID 25640309]; TJP2 (BioGRID) [PMID 34079125]; TOP3B (BioGRID) [PMID 35748872]; TP53 (BioGRID) [PMID 34240781]; TSG101 (BioGRID) [PMID 25640309]; VIM (BioGRID) [PMID 34240781]; VIRMA (BioGRID) [PMID 29507755]; VPS33A (BioGRID) [PMID 29778605]; VWA5A (BioGRID) [PMID 28514442, 33961781]; WIPI1 (BioGRID) [PMID 33499712]; WIPI2 (BioGRID) [PMID 26186194, 28514442, 30340022, 33961781]; XPO1 (BioGRID) [PMID 26673895]; XRCC3 (BioGRID) [PMID 25640309]; YWHAG (BioGRID) [PMID 36931259]; YWHAH (BioGRID) [PMID 36931259]; ZDHHC17 (BioGRID) [PMID 24705354].